# negative regulation of vasculogenesis

Organism: Sus scrofa
Source: Gene Ontology annotations
Aspect: biological process
Evidence codes: IEA electronic annotation

Any process that stops, prevents or reduces the frequency, rate or extent of vasculogenesis.

Genes annotated directly (1):
- UCN2 (urocortin 2): involved in, IEA

Identifier: GO:2001213
Synonyms: negative regulation of vascular morphogenesis
Parent terms: is a negative regulation of cell differentiation; is a regulation of vasculogenesis
Regulates: negatively regulates vasculogenesis
